# beta-1 adrenergic receptor binding

Organism: Sus scrofa
Source: Gene Ontology annotations
Aspect: molecular function
Evidence codes: IEA electronic annotation

Binding to a beta-1 adrenergic receptor.

Genes annotated directly (1):
- RAPGEF2 (Rap guanine nucleotide exchange factor 2): enables, IEA

Identifier: GO:0031697
Parent terms: is a adrenergic receptor binding
